Disease: Schaaf-Yang syndrome
Species: Drosophila melanogaster
Database: Alliance of Genome Resources disease annotations
Description: A syndrome characterized by delayed psychomotor development, impaired intellectual development, hypotonia, and behavioral abnormalities that has material basis in heterozygous mutation in the maternally imprinted gene MAGEL2 on chromosome 15q11.2.
Identifier: DOID:0111715
Synonyms: Chitayat-Hall syndrome; distal arthrogryposis with hypopituitarism, mental retardation, and facial anomalies; MAGEL2-related condition; MAGEL2-related Prader-Willi-like syndrome; MAGEL2-related PWLS; Prader-Willi-like syndrome
Parent terms: is a distal arthrogryposis; is a intellectual disability; is a Prader-Willi syndrome; is a Craniofacial Abnormalities; is a hypopituitarism
Evidence codes: IEA electronic annotation

Associated genes (2):
- MAGE (MAGE): implicated via orthology, IEA based on MAGEL2 (Hsa)
- Cyfip (Cytoplasmic FMR1 interacting protein): marker via orthology, IEA based on CYFIP1 (Hsa)
